Relations of Homo sapiens SLC5A7 in curated interaction databases, through Pathway Commons

SLC5A7 interacts with BRAF (BioGRID) [PMID 33961781]; KIAA1549 (BioGRID) [PMID 33961781]; NEDD4 (BioGRID) [PMID 22361880]; PAWR (BioGRID/HPRD) [PMID 15090548]; RNF123 (BioGRID) [PMID 29676528]; SEC14L1 (BioGRID) [PMID 17092608]; TP53 (BioGRID) [PMID 34562520]; ZMYND11 (IntAct) [PMID 35044719].